cephalexin
Homo sapiens, DSigDB

Evidence: ChEMBL activity

Targets (1):
- EHMT2 (euchromatic histone lysine methyltransferase 2): Potency 3981.1 nM
